Compounds and their targets, DGIdb
Organism: Homo sapiens

Imidazo pyridine derivative 1: NTRK1 (TTD)
N-acylpiperidine ether derivative 3: NTRK1 (TTD)
N-acylpyrrolidine ether derivative 2: NTRK1 (TTD)
PMID28270021-Compound-WO2013161919Example85-117: NTRK1 (TTD)
PMID28270021-Compound-WO2014152663 701: NTRK1 (TTD)
PMID28270021-Compound-WO2015042088Example11: NTRK1 (TTD)
PMID28270021-Compound-WO2015042088Example12: NTRK1 (TTD)
PMID28270021-Compound-WO2016054807Example71: NTRK1 (TTD)
PMID28270021-Compound-WO2016054807Example82: NTRK1 (TTD)
Pyrido[3,2-d]pyrimidine derivative 3: NTRK1 (TTD)
Six-membered heterocyclic benzamide derivative 3: NTRK1 (TTD)
Six-membered heterocyclic benzamide derivative 4: NTRK1 (TTD)
Six-membered heterocyclic benzamide derivative 6: NTRK1 (TTD)
Tri-substituted urea derivative 2: NTRK1 (TTD)
Imidazo[1,2-b]pyridazine derivative 4: NTRK1 (TTD)
FX-007: NTRK1 (TTD)
PMID28270010-Compound-Figure16-b-2: NTRK1 (TTD)
Pyrazolo[1,5-a]pyrimidine derivative 26: NTRK1 (TTD)
Pyrazolo[1,5-a]pyrimidine derivative 27: NTRK1 (TTD)
Pyrrolidinyl urea derivative 13: NTRK1 (TTD)
Pyrrolidinyl urea derivative 5: NTRK1 (TTD)
Pyrrolidinyl urea derivative 8: NTRK1 (TTD)
Bicyclic heteroaryl benzamide derivative 1: NTRK1 (TTD)
Bicyclic heteroaryl benzamide derivative 2: NTRK1 (TTD)
Bicyclic heteroaryl benzamide derivative 7: NTRK1 (TTD)
Five membered heterocyclic benzamide derivative 1: NTRK1 (TTD)
N-(phenylpyrazolyl)benzamide derivative 1: NTRK1 (TTD)
N-acylpiperidine ether derivative 1: NTRK1 (TTD)
PMID28270021-Compound-WO2010077680 481: NTRK1 (TTD)
PMID28270021-Compound-WO2010077680 495: NTRK1 (TTD)
PMID28270021-Compound-WO2013009582Example16: NTRK1 (TTD)
PMID28270021-Compound-WO2014129431Example8-1: NTRK1 (TTD)
Pyrazolo[1,5-a]pyridine derivative 1: NTRK1 (TTD)
Pyrazolo[4,3-h]quinazoline-3-carboxamide derivative 1: NTRK1 (TTD)
Pyrido[3,2-d]pyrimidine derivative 2: NTRK1 (TTD)
Pyrrolo[2,3-b]pyridine derivative 2: NTRK1 (TTD)
Pyrrolo[2,3-d]pyrimidine derivative 3: NTRK1 (TTD)
Six-membered heterocyclic benzamide derivative 5: NTRK1 (TTD)
Triazolo[4,3-b]pyridazine derivative 2: NTRK1 (TTD)
Imidazo[1,2-b]pyridazine derivative 6: NTRK1 (TTD)
